Organism: Mus musculus
Source: Alliance of Genome Resources disease annotations
Evidence codes: IEA electronic annotation

Associated genes (99):
- Gch1 (GTP cyclohydrolase 1): implicated via orthology, IEA based on GCH1 (Hsa), Gch1 (Rno); IEA based on GCH1 (Hsa)
- Icam1 (intercellular adhesion molecule 1): marker via orthology, IEA based on Icam1 (Rno)
- Brinp3 (bone morphogenetic protein/retinoic acid inducible neural specific 3): marker via orthology, IEA based on BRINP3 (Hsa)
- F5 (coagulation factor V): implicated via orthology, IEA based on F5 (Hsa)
- H2-T23 (histocompatibility 2, T region locus 23): implicated via orthology, IEA based on HLA-A (Hsa), HLA-B (Hsa)
- Bcl2 (B cell leukemia/lymphoma 2): marker via orthology, IEA based on Bcl2 (Rno)
- Grin1 (glutamate receptor, ionotropic, NMDA1 (zeta 1)): implicated via orthology, IEA based on GRIN1 (Hsa)
- Rbp4 (retinol binding protein 4, plasma): marker via orthology, IEA based on RBP4 (Hsa)
- H2-M10.1 (histocompatibility 2, M region locus 10.1): implicated via orthology, IEA based on HLA-B (Hsa)
- Apoa5 (apolipoprotein A-V): implicated via orthology, IEA based on APOA5 (Hsa)
- Itga9 (integrin alpha 9): implicated via orthology, IEA based on ITGA9 (Hsa)
- Nr1h3 (nuclear receptor subfamily 1, group H, member 3): implicated via orthology, IEA based on NR1H3 (Hsa)
- Mir210 (microRNA 210): marker via orthology, IEA based on MIR210 (Hsa)
- Map3k5 (mitogen-activated protein kinase kinase kinase 5): implicated via orthology, IEA based on Map3k5 (Rno)
- H2-M3 (histocompatibility 2, M region locus 3): implicated via orthology, IEA based on HLA-B (Hsa)
- Adora1 (adenosine A1 receptor): implicated via orthology, IEA based on Adora1 (Rno)
- Ephx2 (epoxide hydrolase 2, cytoplasmic): implicated via orthology, IEA based on Ephx2 (Rno)
- Ang3 (angiogenin, ribonuclease A family, member 3): marker via orthology, IEA based on ANG (Hsa)
- G6pdx (glucose-6-phosphate dehydrogenase X-linked): marker via orthology, IEA based on G6pd (Rno)
- G6pd2 (glucose-6-phosphate dehydrogenase 2): marker via orthology, IEA based on G6pd (Rno)
- Tbxas1 (thromboxane A synthase 1, platelet): implicated via orthology, IEA based on TBXAS1 (Hsa)
- Ang5 (angiogenin, ribonuclease A family, member 5): marker via orthology, IEA based on ANG (Hsa)
- Lta (lymphotoxin A): implicated via orthology, IEA based on LTA (Hsa)
- H2-Q4 (histocompatibility 2, Q region locus 4): implicated via orthology, IEA based on HLA-A (Hsa), HLA-B (Hsa)
- H2-L (histocompatibility 2, D region locus L): implicated via orthology, IEA based on HLA-A (Hsa), HLA-B (Hsa)
- Pdx1 (pancreatic and duodenal homeobox 1): implicated via orthology, IEA based on PDX1 (Hsa)
- Pla2g7 (phospholipase A2, group VII (platelet-activating factor acetylhydrolase, plasma)): marker via orthology, IEA based on PLA2G7 (Hsa)
- Bhmt (betaine-homocysteine methyltransferase): implicated via orthology, IEA based on BHMT (Hsa)
- Il2 (interleukin 2): marker via orthology, IEA based on IL2 (Hsa)
- Folh1 (folate hydrolase 1): implicated via orthology, IEA based on FOLH1 (Hsa)
- A2m (alpha-2-macroglobulin): marker via orthology, IEA based on A2M (Hsa)
- Slc6a1 (solute carrier family 6 (neurotransmitter transporter, GABA), member 1): marker via orthology, IEA based on Slc6a1 (Rno)
- Anxa1 (annexin A1): marker via orthology, IEA based on Anxa1 (Rno)
- H2-K1 (histocompatibility 2, K1, K region): implicated via orthology, IEA based on HLA-A (Hsa), HLA-B (Hsa)
- Ang (angiogenin, ribonuclease, RNase A family, 5): marker via orthology, IEA based on ANG (Hsa)
- Gpx3 (glutathione peroxidase 3): implicated via orthology, IEA based on GPX3 (Hsa)
- H2-M2 (histocompatibility 2, M region locus 2): implicated via orthology, IEA based on HLA-B (Hsa)
- H2-M10.2 (histocompatibility 2, M region locus 10.2): implicated via orthology, IEA based on HLA-B (Hsa)
- H2-Q7 (histocompatibility 2, Q region locus 7): implicated via orthology, IEA based on HLA-A (Hsa), HLA-B (Hsa)
- Phactr1 (phosphatase and actin regulator 1): implicated via orthology, IEA based on PHACTR1 (Hsa)
- Ang6 (angiogenin, ribonuclease A family, member 6): marker via orthology, IEA based on ANG (Hsa)
- Ang2 (angiogenin, ribonuclease A family, member 2): marker via orthology, IEA based on ANG (Hsa)
- H2-M10.4 (histocompatibility 2, M region locus 10.4): implicated via orthology, IEA based on HLA-B (Hsa)
- Npy (neuropeptide Y): marker via orthology, IEA based on Npy (Rno)
- Cbs (cystathionine beta-synthase): implicated via orthology, IEA based on CBS (Hsa)
- Pros1 (protein S (alpha)): implicated via orthology, IEA based on PROS1 (Hsa)
- Hif1a (hypoxia inducible factor 1, alpha subunit): marker via orthology, IEA based on HIF1A (Hsa)
- Mthfr (methylenetetrahydrofolate reductase): implicated via orthology, IEA based on MTHFR (Hsa)
- H2-Q8 (histocompatibility 2, Q region locus 8): implicated via orthology, IEA based on HLA-A (Hsa), HLA-B (Hsa)
- F7 (coagulation factor VII): implicated via orthology, IEA based on F7 (Hsa)
- Myrf (myelin regulatory factor): implicated via orthology, IEA based on MYRF (Hsa)
- Pon1 (paraoxonase 1): implicated via orthology, IEA based on PON1 (Hsa)
- H2-Q2 (histocompatibility 2, Q region locus 2): implicated via orthology, IEA based on HLA-A (Hsa), HLA-B (Hsa)
- Ndufa13 (NADH:ubiquinone oxidoreductase subunit A13): marker via orthology, IEA based on Ndufa13 (Rno)
- App (amyloid beta precursor protein): marker via orthology, IEA based on APP (Hsa)
- Gsn (gelsolin): marker via orthology, IEA based on GSN (Hsa)
- Itgam (integrin alpha M): marker via orthology, IEA based on ITGAM (Hsa)
- H2-Q6 (histocompatibility 2, Q region locus 6): implicated via orthology, IEA based on HLA-A (Hsa), HLA-B (Hsa)
- Alox5ap (arachidonate 5-lipoxygenase activating protein): implicated via orthology, IEA based on ALOX5AP (Hsa)
- Mtr (5-methyltetrahydrofolate-homocysteine methyltransferase): implicated via orthology, IEA based on MTR (Hsa)
- Ager (advanced glycosylation end product-specific receptor): marker via orthology, IEA based on AGER (Hsa)
- Kalrn (kalirin, RhoGEF kinase): implicated via orthology, IEA based on KALRN (Hsa)
- Tyms (thymidylate synthase): implicated via orthology, IEA based on TYMS (Hsa)
- Cartpt (CART prepropeptide): implicated via orthology, IEA based on Cartpt (Rno)
- H2-Eb2 (histocompatibility 2, class II antigen E beta2): implicated via orthology, IEA based on HLA-DRB1 (Hsa)
- Pon2 (paraoxonase 2): implicated via orthology, IEA based on PON2 (Hsa)
- H2-D1 (histocompatibility 2, D region locus 1): implicated via orthology, IEA based on HLA-A (Hsa), HLA-B (Hsa)
- Agxt2 (alanine-glyoxylate aminotransferase 2): implicated via orthology, IEA based on AGXT2 (Hsa)
- Ace (angiotensin I converting enzyme): implicated via orthology, IEA based on ACE (Hsa)
- H2-Q1 (histocompatibility 2, Q region locus 1): implicated via orthology, IEA based on HLA-A (Hsa), HLA-B (Hsa)
- Kcnn4 (potassium intermediate/small conductance calcium-activated channel, subfamily N, member 4): implicated via orthology, IEA based on KCNN4 (Hsa)
- Thbd (thrombomodulin): implicated via orthology, IEA based on THBD (Hsa)
- Apob (apolipoprotein B): marker via orthology, IEA based on APOB (Hsa)
- Tomm40 (translocase of outer mitochondrial membrane 40): implicated via orthology, IEA based on TOMM40 (Hsa)
- Bax (BCL2-associated X protein): marker via orthology, IEA based on Bax (Rno)
- Park7 (Parkinson disease (autosomal recessive, early onset) 7): implicated via orthology, IEA based on PARK7 (Hsa)
- Ang4 (angiogenin, ribonuclease A family, member 4): marker via orthology, IEA based on ANG (Hsa)
- Vim (vimentin): marker via orthology, IEA based on Vim (Rno)
- Tnf (tumor necrosis factor): implicated via orthology, IEA based on TNF (Hsa)
- Map2 (microtubule-associated protein 2): implicated via orthology, IEA based on Map2 (Rno)
- Apoe (apolipoprotein E): implicated via orthology, IEA based on APOE (Hsa)
- Hnf1a (HNF1 homeobox A): implicated via orthology, IEA based on HNF1A (Hsa)
- Serping1 (serine (or cysteine) peptidase inhibitor, clade G, member 1): implicated via orthology, IEA based on SERPING1 (Hsa)
- Serpine1 (serine (or cysteine) peptidase inhibitor, clade E, member 1): implicated via orthology, IEA based on Serpine1 (Rno)
- Mir494 (microRNA 494): marker via orthology, IEA based on MIR494 (Hsa)
- H2-Q10 (histocompatibility 2, Q region locus 10): implicated via orthology, IEA based on HLA-A (Hsa), HLA-B (Hsa)
- Mir145a (microRNA 145a): marker via orthology, IEA based on MIR145 (Hsa)
- Tnfrsf11b (tumor necrosis factor receptor superfamily, member 11b (osteoprotegerin)): marker via orthology, IEA based on TNFRSF11B (Hsa)
- Il18 (interleukin 18): marker via orthology, IEA based on Il18 (Rno)
- Ntrk2 (neurotrophic tyrosine kinase, receptor, type 2): implicated via orthology, IEA based on NTRK2 (Hsa)
- Sos1 (SOS Ras/Rac guanine nucleotide exchange factor 1): marker via orthology, IEA based on SOS1 (Hsa)
- F2 (coagulation factor II): implicated via orthology, IEA based on F2 (Hsa)
- Ltc4s (leukotriene C4 synthase): implicated via orthology, IEA based on LTC4S (Hsa)
- Ifnb1 (interferon beta 1, fibroblast): implicated via orthology, IEA based on Ifnb1 (Rno); IEA based on IFNB1 (Hsa)
- H2-Eb1 (histocompatibility 2, class II antigen E beta): implicated via orthology, IEA based on HLA-DRB1 (Hsa)
- Ptgis (prostaglandin I2 (prostacyclin) synthase): implicated via orthology, IEA based on PTGIS (Hsa); IEA based on PTGIS (Hsa), Ptgis (Rno)
- Lipg (lipase G, endothelial type): implicated via orthology, IEA based on LIPG (Hsa)
- H19 (H19, imprinted maternally expressed transcript): implicated via orthology, IEA based on H19 (Hsa) | marker via orthology, IEA based on H19 (Hsa)
- Hmgb1 (high mobility group box 1): marker via orthology, IEA based on HMGB1 (Hsa)

Further genes annotated to more specific terms (137):
- Abcc8 (ATP-binding cassette, sub-family C member 8)
- Ace2 (angiotensin converting enzyme 2)
- Agt (angiotensinogen)
- Aifm1 (apoptosis-inducing factor, mitochondrion-associated 1)
- Ak1 (adenylate kinase 1)
- Alb (albumin)
- Ap2b1 (adaptor-related protein complex 2, beta 1 subunit)
- Apaf1 (apoptotic peptidase activating factor 1)
- Aqp4 (aquaporin 4)
- Arc (activity regulated cytoskeletal-associated protein)
- Bad (BCL2-associated agonist of cell death)
- Bcan (brevican)
- Bdnf (brain derived neurotrophic factor)
- Becn1 (beclin 1, autophagy related)
- Bnip3 (BCL2/adenovirus E1B interacting protein 3)
- Bnip3l (BCL2/adenovirus E1B interacting protein 3-like)
- C1qtnf6 (C1q and tumor necrosis factor related protein 6)
- C3 (complement component 3)
- Calca (calcitonin/calcitonin-related polypeptide, alpha)
- Camk2a (calcium/calmodulin-dependent protein kinase II alpha)
- Casp3 (caspase 3)
- Casp6 (caspase 6)
- Casp9 (caspase 9)
- Cd86 (CD86 antigen)
- Cldn5 (claudin 5)
- Creb1 (cAMP responsive element binding protein 1)
- Crh (corticotropin releasing hormone)
- Crp (C-reactive protein, pentraxin-related)
- Crtc1 (CREB regulated transcription coactivator 1)
- Csf3 (colony stimulating factor 3 (granulocyte))
- Cxcl10 (C-X-C motif chemokine ligand 10)
- Cxcr3 (C-X-C motif chemokine receptor 3)
- Cyp2e1 (cytochrome P450, family 2, subfamily e, polypeptide 1)
- Dicer1 (dicer 1, ribonuclease type III)
- Dnmt3a (DNA methyltransferase 3A)
- Dynll1 (dynein light chain LC8-type 1)
- Egr1 (early growth response 1)
- Egr2 (early growth response 2)
- Egr4 (early growth response 4)
- Eif2s1 (eukaryotic translation initiation factor 2, subunit 1 alpha)
- Elane (elastase, neutrophil expressed)
- Epcam (epithelial cell adhesion molecule)
- Ephb2 (Eph receptor B2)
- Epn1 (epsin 1)
- Epo (erythropoietin)
- Ercc6 (excision repair cross-complementing rodent repair deficiency, complementation group 6)
- F12 (coagulation factor XII (Hageman factor))
- Fadd (Fas associated via death domain)
- Fgf2 (fibroblast growth factor 2)
- Gap43 (growth associated protein 43)
- Gapdh (glyceraldehyde-3-phosphate dehydrogenase)
- Gapdhrt (glyceraldehyde-3-phosphate dehydrogenase, retrotransposed)
- Gapdhrt2 (glyceraldehyde-3-phosphate dehydrogenase, retrotransposed 2)
- Gdnf (glial cell line derived neurotrophic factor)
- Ghrl (ghrelin)
- Ghsr (growth hormone secretagogue receptor)
- Glul (glutamate-ammonia ligase)
- Grin2a (glutamate receptor, ionotropic, NMDA2A (epsilon 1))
- Grin2b (glutamate receptor, ionotropic, NMDA2B (epsilon 2))
- Grin3a (glutamate receptor ionotropic, NMDA3A)
- Grin3b (glutamate receptor, ionotropic, NMDA3B)
- Grpel1 (GrpE-like 1, mitochondrial)
- Gsk3b (glycogen synthase kinase 3 beta)
- Hamp (hepcidin antimicrobial peptide)
- Hamp2 (hepcidin antimicrobial peptide 2)
- Has2 (hyaluronan synthase 2)
- Hdac4 (histone deacetylase 4)
- Hdac5 (histone deacetylase 5)
- Hdac9 (histone deacetylase 9)
- Hmox1 (heme oxygenase 1)
- Hp (haptoglobin)
- Hspa4 (heat shock protein family A (Hsp70) member 4)
- Htra1 (HtrA serine peptidase 1)
- Htra2 (HtrA serine peptidase 2)
- Hvcn1 (hydrogen voltage-gated channel 1)
- Il13 (interleukin 13)
- Il1b (interleukin 1 beta)
- Il1rn (interleukin 1 receptor antagonist)
- Il4 (interleukin 4)
- Il5 (interleukin 5)
- Il6 (interleukin 6)
- Ireb2 (iron responsive element binding protein 2)
- Irf4 (interferon regulatory factor 4)
- Lig3 (ligase III, DNA, ATP-dependent)
- Mag (myelin-associated glycoprotein)
- Mapk1 (mitogen-activated protein kinase 1)
- Mapk3 (mitogen-activated protein kinase 3)
- Mapt (microtubule-associated protein tau)
- Mmp9 (matrix metallopeptidase 9)
- Mt3 (metallothionein 3)
- Mtor (mechanistic target of rapamycin kinase)
- Nae1 (NEDD8 activating enzyme E1 subunit 1)
- Nampt (nicotinamide phosphoribosyltransferase)
- Ncam1 (neural cell adhesion molecule 1)
- Nfe2l2 (nuclear factor, erythroid derived 2, like 2)
- Nfkbia (nuclear factor of kappa light polypeptide gene enhancer in B cells inhibitor, alpha)
- Ngf (nerve growth factor)
- Ngfr (nerve growth factor receptor (TNFR superfamily, member 16))
- Nod2 (nucleotide-binding oligomerization domain containing 2)
- Nos2 (nitric oxide synthase 2, inducible)
- Notch3 (notch 3)
- Nox1 (NADPH oxidase 1)
- Nqo1 (NAD(P)H dehydrogenase, quinone 1)
- Nrg1 (neuregulin 1)
- Ogg1 (8-oxoguanine DNA-glycosylase 1)
- Parp1 (poly (ADP-ribose) polymerase family, member 1)
- Pawr (pro-apoptotic WT1 regulator)
- Pdgfra (platelet derived growth factor receptor, alpha polypeptide)
- Pdgfrb (platelet derived growth factor receptor, beta polypeptide)
- Plat (plasminogen activator, tissue)
- Polb (polymerase (DNA directed), beta)
- Prkcg (protein kinase C, gamma)
- Ptprz1 (protein tyrosine phosphatase receptor type Z, polypeptide 1)
- Rbfox3 (RNA binding protein, fox-1 homolog (C. elegans) 3)
- Rgma (repulsive guidance molecule family member A)
- Rpl28 (ribosomal protein L28)
- Runx1 (runt related transcription factor 1)
- S100b (S100 protein, beta polypeptide, neural)
- Serpinf1 (serine (or cysteine) peptidase inhibitor, clade F, member 1)
- Shh (sonic hedgehog signaling molecule)
- Sirt1 (sirtuin 1)
- Slc12a2 (solute carrier family 12, member 2)
- Slc1a2 (solute carrier family 1 (glial high affinity glutamate transporter), member 2)
- Slc2a1 (solute carrier family 2 (facilitated glucose transporter), member 1)
- Slc9a1 (solute carrier family 9 (sodium/hydrogen exchanger), member 1)
- Smo (smoothened, frizzled class receptor)
- Snap91 (synaptosomal-associated protein 91)
- Sod1 (superoxide dismutase 1, soluble)
- Tgfb1 (transforming growth factor, beta 1)
- Th (tyrosine hydroxylase)
- Tlr2 (toll-like receptor 2)
- Tlr4 (toll-like receptor 4)
- Tnfrsf1a (tumor necrosis factor receptor superfamily, member 1a)
- Trem1 (triggering receptor expressed on myeloid cells 1)
- Upp1 (uridine phosphorylase 1)
- Vegfa (vascular endothelial growth factor A)
- Xrcc1 (X-ray repair complementing 1)

Disease: cerebral infarction
A cerebrovascular disease that is characterized by an area of necrotic tissue in the brain resulting from a blockage or narrowing in the arteries supplying blood and oxygen to the brain.
Identifier: DOID:3526
Synonyms: AIS; anterior choroidal artery infarction; arterial ischemic stroke; Cerebral infarct; cerebral infarctions; cerebral ischemic stroke
Parent terms: is a brain infarction
Child terms with annotated genes: autosomal recessive cerebral arteriopathy with subcortical infarcts and leukoencephalopathy 1 (1); autosomal recessive cerebral arteriopathy with subcortical infarcts and leukoencephalopathy 2 (1); middle cerebral artery infarction (150)
